# PMC9388621-41598 2022 17111 MOESM4 ESM.xlsx-UP Uniqueforchronic M3-symbol

Organism: Homo sapiens
Source: Enrichr library Rummagene signatures
Set type: gene sets mined from supplementary tables of open-access papers
Resource: https://rummagene.com/

Labelled up (170):
AIMP2, ALG14, AQP5, ARHGAP4, ARPC5L, ASRGL1, ATOX1, ATP6V0E1, ATP6V1B2, ATXN10, AVEN, B3GNT5, CA2, CACNG4, CALM1, CAMK2A, CAP1, CAPRIN2, CASP14, CCDC85C, CD24, CKAP4, CKB, CNFN, COXFA4L2,
CSTB, CTBP2, DEGS2, DHX32, DSC3, DSG1, EAF1, EFL1, EIF1AX, EIF1AY, EIF2S1, EN1, ENDOD1, EPHB3, EPS8L2, ETV2, ETV3, FAM110A, FAM81A, FBXO45, FLVCR2, GLTP, GRHL3, GSTA1, GSTA2,
GSTA3, GSTA5, GYG1, HABP4, HEBP2, HERC3, HSPB8, IFI27, IFI27L1, IFI27L2, IFNLR1, IL36A, IL36G, IRF7, ISG15, ITGA1, IVNS1ABP, JUP, KBTBD2, KCTD1, KLC3, KLHL18, KLK13, LPO, LRRC3B,
LYPD3, MAP2, MAPK13, MARK4, METRNL, MIF, MRPS25, MSMO1, MXD1, MYL6, NAA15, NFKBIZ, NME1, NT5C2, OOEP, OTUB2, PACS1, PCSK1N, PERP, PEX11A, PGP, PIAS2, PKD2L1, PKP4, PLCD1,
PLS3, PPP1R2, PPP1R2B, PPP1R2P1, PPP2R5A, PRDX5, PRKAG2, PRSS27, PSORS1C2, PXK, RALGPS2, RASSF5, RBKS, RCOR1, RHOA, RHOD, RND3, SACK1B, SACK1G, SARS1, SCNN1B, SEPTIN8, SERPINB13, SERPINB2, SERPINB5,
SERPINB8, SEZ6, SHB, SLC25A25, SLC28A3, SLC30A1, SLC35C1, SLC35G2, SLC44A3, SLC52A3, SLC5A1, SLC6A14, SLURP1, SMOX, SORD, SPRYD7, SPTLC2, STARD10, STK38L, STRN, STX3, SUCO, SULT2B1, TENT5B, TGM1,
TM4SF1, TMEM125, TMEM14A, TMEM54, TNFAIP1, TNNC1, TOR1AIP2, TRAF3IP2, TSLIG3A, TUBA1A, TUBG1, UBE2D3, UBE2M, UCHL3, VSIR, WDR47, WFDC5, YME1L1, ZDHHC13, ZDHHC21

Study: PMC9388621
